# cilostazol

Organism: Homo sapiens
Source: DSigDB
Evidence: ChEMBL activity

Targets (7):
- ALDH1A1 (aldehyde dehydrogenase 1 family member A1): Potency 25118.9 nM
- CYP1A2 (cytochrome P450 family 1 subfamily A member 2)
- CYP2C19 (cytochrome P450 family 2 subfamily C member 19)
- CYP2C9 (cytochrome P450 family 2 subfamily C member 9)
- CYP2D6 (cytochrome P450 family 2 subfamily D member 6 (gene/pseudogene))
- CYP3A4 (cytochrome P450 family 3 subfamily A member 4): Potency 12589.3 nM; AC50 12589.2 nM
- TSHR (thyroid stimulating hormone receptor): Potency 25118.9 nM
